Relations of Homo sapiens SPP2 in curated interaction databases, through Pathway Commons

SPP2 interacts with FAM20C (IntAct) [PMID 22582013]; HNF4A (BIND) [PMID 14988562]; ONECUT1 (BIND) [PMID 14988562].